THAP10 (THAP domain containing 10)
Homo sapiens, ChEA3 tissue library, ovary

Content: genes co-expressed with the factor in samples of this tissue

Co-expressed genes (300):
ADPRM, AC068533.7, C5orf34, PRH1-PRR4, CDCA7, TRMT61B, RP3-417G15.1, PAICSP1, RP11-734J24.1, HMGB1P31, EEF1B2P6, RPL37P1, MZT1, MRPL9, RPS15AP24, CAMKMT, ATF4P4, RPL30P4, RPS15AP38, VRK1, HSPE1P2, C1orf53, KRT18P46, RFC3, RP11-329A14.1,
RP5-1061H20.3, PRH1, USP39, PPIAP11, SSMEM1, RP11-64D22.1, COX4I1P2, RPS4XP11, FAM24B, PEBP1P2, RP11-681N23.1, BTNL10P, AC006539.2, TXNP4, GAPDHP67, RP1-273G13.2, RP11-378J18.6, RPS6P16, HNRNPA1P19, RALA, RP11-504G3.4, AC004837.3, BTF3L4P2, RP11-1099M24.8, MBLAC1,
EIF4A2P4, EEF1E1-BLOC1S5, SFTPC, AC024937.2, GPR75-ASB3, AC004938.5, RP11-321A17.3, BBS4, RP11-416L21.1, RP11-552E4.3, EPS8L3, RP1-128O3.5, APOBEC1, AB019441.29, RP11-230C9.1, RPL21P121, PCDH8P1, AC009245.3, TRIM60P17, DEFA6, RP11-433O3.1, RP11-535N6.2, CTD-2267D19.4, RPL7P26, AP000275.64,
GLYATL3, OR7D1P, RP11-383G10.3, RP11-160N1.11, DAMA-236L13.19, RP11-701B6.1, ATG4AP1, CTC-505O3.1, RP11-123C5.5, MCRIP2P1, RP11-68D16.1, PRMT5P1, CHCHD2P5, HMGB1P12, UQCRBP1, RP11-169D4.3, RP11-319C21.1, LY6G6D, CTD-2290P7.1, RP11-43A1.1, RP11-432I13.5, RP4-682E18.1, MTND4P11, MALSU1, RP11-680G24.1,
INSL3, CYCSP38, RP11-116B19.2, DDIAS, RP11-626A5.2, AC079922.2, RP11-436H11.1, KRT18P48, RP11-807E13.2, OR7D4, ZNF971P, RP11-368M16.7, PHGR1, SUMO2P3, AC005077.5, PCOTH, TPT1P14, AIFM1P1, PDCD5P2, RP11-137J7.3, CH17-248H7.3, ARPC3P5, RP1-138B7.4, RPS12P18, TMEM238L,
RP11-111F5.6, ALG3P1, RP11-756A22.7, AC004004.2, RP11-719K4.3, USP9YP4, RP11-83M16.1, CYP2S1, RP11-366L18.1, OLFM4, UBE2V2P2, RP1-177A13.1, GAPDHP42, RP11-156F23.2, RFKP2, MYO1A, RP11-405A12.1, RPL7AP65, VDAC2, KRT18P49, SPDYE17, HSPE1P6, KB-226F1.4, AC074121.4, CDX2,
RP11-15K19.2, AC018463.5, CTD-2515H24.1, GPA33, APOOP4, RP4-706A16.3, PIGU, PPIAP19, EIF4E2P2, OR5AN1, PPIAP33, DUX4L4, PARP4P3, CMB9-14B22.1, HSPA9, DEPDC1B, RP11-16F15.2, MESP2, RP13-580B18.1, RP11-26H16.1, RP11-84H6.1, NACAP5, HSPD1, RP11-726G23.12, PHB1P14,
PLEKHA3P1, RPL21P103, VTI1BP2, AP000347.4, LGALS4, CTD-2561J22.2, RP11-546B8.5, RP11-151F5.2, SPMIP4, RPL13AP23, MTCO1P42, CDKN3, SFTPA1, RPS4XP7, RP11-366M4.1, CPSF3, DDC, PRSS3, AC009965.1, RSL24D1P4, AURKA, GSS, ZSCAN9, DUX4L28, FAM3D,
ATP6V1E2, HMGB1P9, RP11-240E2.2, MIS18A, KRT18P66, SKA3, RP11-522B15.6, ATP23, RP11-73B2.6, PPIAP6, NACAP6, ZNF624, STX19, CATSPERQ, RP11-27M5.1, EEF1A1P21, RP11-254G11.1, RP1-49C23.1, ABHD10, MTERF2, RP11-336N8.3, RPL23AP15, RPS20P2, C8orf74, RP11-219G10.1,
RP11-30K9.1, RP1-159M24.1, AP000580.1, AC005019.2, RIDA, IMMT, RP11-173A6.2, BUB1B, RP11-445N18.3, RP11-407P18.1, RP5-878I13.1, ST13, RP11-400K9.1, GGNBP1, NPIPB7, CCT5P1, RPL21P11, RP11-200A13.2, AC021016.7, POLR1D, PITX2, RP11-203F10.6, RPL12P36, CENPN, CTD-2224J9.8,
LIN9, RPL23AP18, CYB5B, ZNF691, RP1-7G5.5, RPS20P14, GARS1, AC007041.2, BANF1P2, RP11-662B19.1, TFG, RP3-507I15.1, PSPHP1, HNRNPCP4, STARD6, DPEP1, PFN1P11, TAF5, CBX3P2, MANBAL, SMIM24, UBE2T, RP11-112N19.2, DLGAP5, METAP1,
ZNF18, RPL7P45, TPD52, KRT18P45, AC104634.3, KRT18P40, RP11-1212A22.7, RP11-259F16.3, DPM1, ARV1, GMCL2, KRT18P11, ORMDL1, EIF2AK1, AC097711.1, GPR32, TIMCCP1, TADA1, KIF4A, FTH1P15, FTH1P8, NANS, MDH2, DLD, RP11-317B17.3
